Relations of Homo sapiens INPP5B in curated interaction databases, through Pathway Commons

INPP5B interacts with APP (BioGRID) [PMID 21832049]; ARF6 (BioGRID) [PMID 35844135]; ATG9A (BioGRID) [PMID 34369648]; BCAT1 (BioGRID) [PMID 35831314]; CEP43 (IntAct/BioGRID) [PMID 26496610]; DNAJC11 (IntAct/BioGRID) [PMID 26496610]; HNRNPH1 (BioGRID) [PMID 26760575]; IMMP2L (IntAct/BioGRID) [PMID 31617661]; JAK3 (IntAct/BioGRID) [PMID 26496610]; JUN (IntAct/BioGRID) [PMID 26496610]; KIF20A (IntAct/BioGRID) [PMID 26496610]; NUF2 (IntAct/BioGRID) [PMID 26496610]; OCRL (IntAct/BioGRID) [PMID 28514442, 33961781]; PARD6B (IntAct/BioGRID) [PMID 26496610]; PHETA1 (IntAct/BioGRID) [PMID 28514442, 33961781]; PHETA2 (IntAct/BioGRID) [PMID 28514442, 33961781]; PRKCZ (BioGRID) [PMID 35831314]; PRKN (BioGRID) [PMID 35509820]; RAB5A (BioGRID) [PMID 34079125]; RAB8A (IntAct) [PMID 26824392, 29125462]; RAB9A (BioGRID) [PMID 34079125]; RNASEH2A (IntAct/BioGRID) [PMID 26496610]; SAR1A (BioGRID) [PMID 35844135]; SAR1B (BioGRID) [PMID 35844135]; SMURF1 (BIND/HPRD) [PMID 15761153].
INPP5B interacts with TRIM67 (BioGRID) [PMID 36215168].